# Delayed tarsal ossification

Organism: Homo sapiens
Source: Human Phenotype Ontology gene annotations

Delayed maturation and calcification of any of the tarsal bones, seven bones of the foot comprising the calcaneus, talus, cuboid, navicular, and the cuneiform bones.

Genes with this phenotype in their diseases (3):
- PTH1R (parathyroid hormone 1 receptor): Eiken syndrome (OMIM:600002, 2/2)
- HOXA13 (homeobox A13): hand-foot-genital syndrome (OMIM:140000)
- MATN3 (matrilin 3): multiple epiphyseal dysplasia type 5 (OMIM:607078)

Further genes annotated to more specific terms (1):
- COL2A1 (collagen type II alpha 1 chain)

Identifier: HP:0008103
Synonyms: Tarsal delayed ossification
Parent terms: is a Abnormal tarsal ossification
Child terms with annotated genes: Delayed calcaneal ossification (1)
